# acetyl-CoA hydrolase activity

Organism: Saccharomyces cerevisiae S288C
Source: Gene Ontology annotations
Aspect: molecular function
Evidence codes: IBA biological aspect of ancestor; IDA direct assay; IEA electronic annotation; ISS sequence or structural similarity

Catalysis of the reaction: acetyl-CoA + H2O = acetate + CoA + H+.

Genes annotated directly (2):
- EAT1 (putative hydrolase): enables, IEA; ISS
- ACH1 (acetyl-CoA hydrolase): enables, IDA PMID:12606555; IEA; IBA

Identifier: GO:0003986
Parent terms: is a acyl-CoA hydrolase activity
